ZNF454 (zinc finger protein 454)
Homo sapiens, ChEA3, GTEx co-expression library

Content: the 300 genes whose expression follows the factor's most closely across GTEx samples

Co-expressed genes (300):
ZFP37, BBS7, P3H3, TRPC1, PCDHGA6, SOCS5, ATP8B2, ZNF354C, ZBED8, FGFR1, RBFOX2, ZNF214, FKBP14, ZNF585B, AKT3, PCDHGA5, NPR2, TXNDC15, HDX, MAGI2-AS3, ZFP82, ZNF781, ZSCAN23, CPLANE1, MBTPS1,
PCDHB18P, ZNF112, ZNF660, FKBP7, ERC1, GNPDA2, PCDHGA4, ARMCX2, GRM6, GOPC, AFAP1, KIAA1614, ZNF347, HECTD2, NME7, PABPC5, TRAPPC6A, IPO9, CYTH1, ZNF528, ZNF568, RTL5, ZNF391, LRCH2, TBCK,
PHC1, ZNF542P, RUNX1T1, ZNF582, ZNF470, KIF7, MPDZ, ZSCAN26, ZNF471, TNRC6A, POGLUT2, PCDHB9, FAM20B, ZNF37A, ARMCX1, ZNF790-AS1, CDC42BPA, TBC1D22A, ZFP2, DYNC2H1, MAP3K12, TMEM263, STX2, PGBD1, SGCE,
FKBP10, SYDE1, SPART, EFEMP2, ZDHHC15, ZFP28, LCA5, PCDHGA7, ZFTA, LINC02102, ZNF132, ZNF286A, STXBP4, P3H4, PCDHGA2, C5orf24, LYPLA2, TRIO, ARHGEF17, TMEM102, TBC1D19, IRAK1BP1, PCDHB10, PSD4, KIDINS220,
NUMBL, CEP290, DROSHA, FAM66B, NBEA, PARVA, ZNF665, TCEAL8, FERMT2, SPIN3, PCDHA3, BBS1, RCN1, FGD1, CC2D2A, PRKD1, ZBTB4, BAZ1B, ZNF329, SLC39A13, WDR19, RHBDF2, UGDH-AS1, ZNF876P, KATNAL1,
MORF4L2, PCDHGB2, ZNF286B, MAP9, ZNF559, ZNF583, USP27X-DT, COL6A1, PCDHB12, DUBR, SPIN1, PPP1CA, BCL9, CYP2U1, PCDHGB7, RNF126, UBALD2, DNM2, TSPYL3, IFT81, UBP1, ZNF512, NF1, DOCK7, CEP89,
ZNF618, PLXNA3, PCDHB15, CALU, DTX3, PXDN, MBD5, ZNF501, FAT4, ZNF491, VAMP8, FAM66C, PLCB4, TTC28, WDR35, SEC22C, FAM86B1, NAPRT, EXT2, ZMYM4, PCNP, DNM3OS, BOLA3-DT, DIXDC1, ZNF221,
MAGED2, IFT38, TOM1, ZNF37BP, NDN, SPART-AS1, PCDHGB3, SSB, DEF6, GPR173, NBEAL2, DTWD1, TP53BP1, MIR100HG, PCDHA7, SH3BP1, ZNF135, GPX8, ZNF248, B3GNT9, KLHL42, PCDHB14, LIMK2, MPHOSPH8, ITGB1,
DIAPH1, TYW3, CEP126, ZBTB8A, PCDHA2, ZNF320, NLGN2, UGGT2, CROCCP3, ARHGEF25, GPRASP1, ZNF239, ARB2A, ZBTB7B, YAE1, IGSF9B, NFATC4, ZC4H2, TWSG1, ARSJ, SLC45A1, TUBA4A, ZNF502, ZC3H12B, ZNF280D,
ZDHHC12, CEP120, KMT2A, EID1, HCP5, ATN1, ARMCX4, ZNF727, GFOD3P, ZNF582-DT, ZNF337, EVC, CNTLN, SPECC1L, BLTP1, ZNF175, ZNF585A, PHF2, MINDY2, ZMYND11, ZNF605, NOD2, TERF1, SKI, GNB3,
DAPP1, SEC23A, ZBTB41, ZNF785, TUSC3, PRELID3A, ZNF780B, TSHZ3, ZNF793, ADGRA2, LATS1, TRIM14, MKX, RAB11FIP2, TMSB15B, GNB5, ZNF532, SSBP2, SYNGR2, ZNF702P, AXL, KCTD5, ZNF615, PCDHB3, ZNF283,
SEC31A, IFT46, FGF2, ZNF527, EIF4EBP3, MGME1, HERC2, MXRA7, FBXL7, LZTR1, AGO3, BAK1, LRP1, SELENON, PLEKHA3, DENND2D, ZNF599, AIDA, PRIMPOL, BRMS1, SH3BP2, PTCHD4, GPR176, RASSF8, GLT8D2
